Compounds and their targets, DrugCentral
Organism: Brachyspira pilosicoli

clavulanic acid: Class D beta-lactamase (oxa-63; pIC50 5.7; unclassified)
sulbactam: Class D beta-lactamase (oxa-63; pIC50 4.92; unclassified)
tazobactam: Class D beta-lactamase (oxa-63; pIC50 6.8; unclassified)
